Gene list: natural killer cell
Species: Homo sapiens
Database: Harmonizome dataset TISSUES Text-mining Tissue Protein Expression Evidence Scores
Description: A large granular lymphocyte capable of killing a tumor or microbial cell without prior exposure to the target cell and without having it presented with or marked by a histocompatibility antigen. (BRENDA Tissue and Enzyme Source Ontology, BTO_0000914)
Set type: tissue
Association: protein-tissue associations from automated text-mining of biomedical literature
Measurement: association by text-mining

Genes (679):
NCAM1, KLRK1, CD4, IL2, PRF1, KLRC1, KLRD1, KLRA1P, B3GAT1, NCR1, HLA-B, GZMB, KLRB1, CD19, KIR2DL1, KIR3DL1, HLA-C, CD69, KIR2DL2, MICA, KIR3DL2, KLRC2, HLA-E, KIR2DL3, IFNA1,
CD226, IL15, HLA-A, HLA-G, MICB, CD244, ULBP1, GZMA, CD7, LAMP1, GLIS2, TYROBP, ULBP2, TNF, GNLY, IL2RA, RAE1, ITGAM, TIA1, CD34, CD5, FASLG, IL18, CD1D, UNK,
KLRF1, ULBP3, CD48, ITGAL, SH2D1A, CD27, CD38, CXCL10, ICAM1, CXCR3, THY1, TNFSF10, KLRG1, STAC, TRAC, CD33, RAG2, CD79A, STAT4, IL21, SLAMF6, SIGLEC7, DHDH, CSF2, AK5,
CD247, FCGR3A, TLR9, CD40, NECTIN2, UEVLD, TBX21, CXCL9, UNC13D, TLR3, B2M, FOXP3, CD58, IL10, SPART, FLT3, IL1B, IL2RG, IL7R, CD86, STX11, CCL3, CD80, TRIM45, LILRB1,
KIR3DL3, CCR7, PTPRC, JAK3, CD40LG, TFRC, RAG1, CCR5, TGFB1, IFNG, CD68, KLRC3, KLRC4, KIR2DS4, CD276, IL4, NELFCD, SORBS1, STAT1, FCER1G, CX3CR1, SYK, GZMM, GZMH, LILRP1,
TIGIT, CX3CL1, LCK, IL6, CD8A, CD44, TNFSF9, CD160, GZMK, IFNA2, FUT4, TLR4, IL22, NFIL3, PGM3, RP9, CD96, CD84, AFF2, CCL2, TLR7, SRC, LAIR1, IFNB1, TLR2,
CTLA4, CD2, CLEC2D, STAT3, CXCL11, SLAMF1, SERPINB9, VAV1, IDO1, CCL5, ITGA4, FCGR2B, OAT, IL7, EOMES, IL12RB1, IL1A, MYD88, STXBP2, GATA3, POMC, FCHSD2, CCL4, CCL13, FYN,
LTA, RAET1E, HSPA4, CD83, IL12B, RNF19B, CD22, NKTR, PDLIM7, IL32, CCL22, ERBB2, LAIR2, FCRL6, OSTC, SELL, CD6, SIGLEC9, CTSW, PVR, SLAMF7, NCR3, PTPN11, RAET1G, LY9,
LAG3, LAT, INPP5D, TNFRSF1A, CD70, VCAM1, PTPN3, ITGA2, CLEC2B, IL27RA, CARD17P, CCR2, IGHV3-30, IRF1, FCGR2C, CRP, TYK2, CXCL12, IL18RAP, FCGR1A, IFNL3, CD52, LILRA2, CD81, CMKLR1,
LYST, CCR1, FCGR2A, WAS, TLR8, RAET1L, NKG7, ANXA5, TICAM1, FER, RORC, IL18BP, CCR6, EBAG9, TNFSF18, CD8B, CD3G, NCR2, TSPO, KITLG, CASP3, ALK, FUT1, ID2, RIGI,
ASRGL1, JAK2, CD1C, IFNAR1, SMARCA2, CEACAM1, RARRES2, IL2RB, CD163, HLA-F, HCG4P11, HMBOX1, ETS1, ITGB2, TREM1, NCCRP1, TAPBP, FHL2, RAB27A, FN1, C1R, ICAM2, SELE, PTPRD, CD3D,
PTPN12, DNTT, CXCR1, HACE1, CLEC4C, SCYL1, IFNAR2, CR1, HRAS, CCL21, BST2, CRTAM, IL3, CD55, H1-5, JAK1, EGFR, ITGAE, PAX5, BAG6, TP53, HSPD1, PLCG1, TIPARP, ZAP70,
CCL17, CD3E, AKT1, S1PR5, IL15RA, CLEC4A, CD300A, LILRA3, EPCAM, TLR1, ELF4, ITGAX, IRF3, SH2B3, CASP8, CCL4L2, LTF, CCL4L1, DERL2, H1-3, CXCR6, HSP90B1, LCP2, CD59, STAT6,
HMGB1, MRAP, TNFRSF18, USH2A, MAG, CTRL, LAT2, IFNA7, DLL1, ALB, HLA-DRB1, FGL2, CD209, FGFBP2, CDK2, XCL1, IFNK, CCL19, PIGA, LYZ, TF, PTPN6, MUC1, HLA-DPB1, RAB3IL1,
IRF6, DYNLT1, SECTM1, KCTD9, CD9, IL13, SLC25A30, NECTIN1, MPO, FCAR, POLDIP3, ABCB1, CTSC, CXCL8, AP3B1, VAMP7, PRL, CXCL1, CLEC12A, PIK3CD, CCR9, CCL7, PRDM1, CCL8, SELP,
CD46, SERPINB1, GRB2, BCL10, LTBR, ATM, HRH2, SNX27, CCRL2, CCR3, PAX2, TNFRSF9, C3, VEGFA, IRF2, ICAM3, BCL11B, SERPINA2, KRAS, PROM1, PLCG2, CMA1, IL17A, IFIH1, CEACAM8,
IRF7, BTLA, NOTCH1, LGALS9, GATA2, IL10RA, IFNA21, HS3ST4, VAT1L, CD24, MMP10, FTL, CALR, SOCS1, FTH1, MADCAM1, PAEP, IFNA17, IL1RN, SRGN, SELPLG, TLR5, ADA, DPP4, SEMA4D,
CD300C, SEZ6L2, INO80D, MIF, CD37, BCL2L1, MEX3C, NOS2, H2AC20, S100A9, H2AC19, H2AC18, DOCK8, CXCR5, NOG, ACP3, SPN, CLEC3A, LMNA, CLPS, MCM4, CD72, CCL1, EDA, HBA2,
CXCL14, JUN, TNFRSF1B, CNTN6, WAPL, SIRPA, IGHV5-51, GLB1, SLAMF8, HBA1, LYVE1, LYN, MARCHF9, CBL, FGR, IL18R1, BIRC5, MUC16, AFG1L, INS, TNFSF13B, ALPG, FCGR3B, ALPP, ALPL,
CD63, VIL1, CEACAM5, SLC6A7, CLEC1A, CLEC10A, CRH, CAT, SH2D2A, CCL20, SIRPB1, IFNE, IFT122, ADAM17, LTB, ATP5MF, TGFB2, FPR3, HOXB4, YJU2B, IL21R, IGF1, PMEL, CARS1, MMP9,
FCRL1, SH2D1B, PIBF1, RANGAP1, ZBTB16, CLNK, PRDX1, CTSG, SULT2A1, CSF3, DCLRE1C, BCR, EBI3, MRC1, LSM1, MPEG1, GNG8, RUNX3, STAT5B, HSP90AA1, KLRG2, FCRL3, CLEC2L, HLA-DRB4, XCR1,
KIF23, ISG20, DCT, TYRO3, ELANE, ITGA5, HSPA1L, LILRA4, CXCL13, ACKR1, MBTPS1, RGS18, MBP, FABP9, SPG7, AXL, TNFRSF14, CD200, CDC42, IL20RB, MGAT3, HUNK, STAT5A, MTOR, BLNK,
BAX, CALHM6, TCHH, MOG, RGS8, AHR, CCR8, NRAS, PGR, FPR2, HDAC9, IFNA13, MAP3K20, SOD2, CXCR2, TNFSF14, GFER, RHBDD3, HOXA10, C5, TNFSF8, SRSF11, TANK, TNFRSF13C, CRYBG1,
BTK, CARD11, KRT222, TOX, CADM1, DENND1B, IFNL2, LGALS7, CLEC1B, MT1A, MS4A1, NR0B2, MIPEP, PLAU, CD1B, TOMM40, CILK1, DNAJC17, PCNA, TCF3, TLR6, PTK2B, CXCL2, PARP1, MGAT5,
TRAFD1, IL23A, IL27, MARCHF4, GSTA3, CLEC5A, GSTA4, SLC25A29, GSTA2, SAA1, HBE1, RGS1, TXN, FCER2, ATL2, RGS5, MMP25, SSB, CCL3L1, CD1E, FUT2, MMP16, CST7, TARS1, RGS2,
POPDC3, PTGER4, MIR363, MAPK4, TFDP1, CD2AP, VAMP4, KIR2DL4, MAPK12, YKT6, EVPL, FUT7, FRS2, IL12RB2, NOD1, IL4R, EXOC2, MIR26B, ASGR2, ASGR1, MIR146A, ITK, FOXO3, RALB, NLRP3,
CORO1A, SH3BP2, ZHX2, PCDH15, ABL1, CNTN5, TMEM245, XRCC6, NOD2, SHB, PLXNB1, ATG5, NSF, GPR135, CTSA, SERPINB6, TRAF6, MMP2, ACTB, HNRNPU, GCNT4, RELA, CD53, ACTG1, NDUFB9,
SERPINA4, CRLF2, TNFRSF25, PRLR
